# NFYA (nuclear transcription factor Y subunit alpha) (part 6 of 9)

Organism: Homo sapiens
Source: GTRD 20.06
Method: at least one ChIP-seq meta-cluster of the factor in the promoter, -1000 to +100 bp from the transcription start site

Bound genes, continued:
FAM184A, KCTD21-AS1, ENSG00000258887, HACE1, TMEM121, RPL27AP5, MCF2L2, AFG2B, ENSG00000234556, RAB2B, REXO5, GPKOW, ENSG00000248337, GATA5, STX18P1, ENSG00000242324, HORMAD2, AL356859.1, FAM53A, ENSG00000241572, CES4A, PEMT, NDUFAF5, DIPK1B, ARFGEF1-DT,
ZNF524, EIF4E1B, DNAJC9-AS1, ENSG00000223377, XXYLT1-AS1, RGN, ENSG00000273015, MEX3D, PLXNA2, TBC1D12, KPNA6, REEP5, AF186192.3, ENSG00000268107, IGHV3-75, LINC00632, LINC00662, ZNF691, RPS15P6, AC068594.1, AC079031.1, FBXO34-AS1, NSUN4, STX2, SNAPC4,
AC018442.2, MAB21L4, MATK, CFAP100, ENSG00000279382, RMI1, ENSG00000228293, ENSG00000260233, CHCHD2P1, AHCYL2, BRIX1, FEN1, RNF6, ZNF526, RPP40, CYP1B1-AS1, ENSG00000224713, MAST3, ALMS1, LINC00853, NFX1, LAG3, AL137798.1, CTSF, FBXO27,
BMPR2, MIR5696, AC011484.1, LSM4, SPNS1, ROBO1, SMG1P1, NELL1, SBF1P1, ENSG00000218537, ADARB2, ENSG00000232504, ZNF20, EIF3F, B3GALNT1, FIP1L1, DIDO1, CROCCP3, AC024651.2, ENSG00000266036, PDHX, SNX30-DT, UBXN2A, TRMT5, HAR1B,
ENSG00000251450, POPDC3, PGAM1, REV1, RP9, SPIN1, ENSG00000257954, ARID1A, ENSG00000243675, ENSG00000227514, ST3GAL2, DMRT3, KIF3AP1, LOC105370061, DHRS4L2, CCDC6, ORC5, C1QTNF3, RAB11B, CAPN15, TENM3, ENSG00000279119, RPLP2P4, AL499627.1, LOC100507053,
GLIS2, AC091271.1, LOC107986400, ENSG00000263963, ENSG00000249360, ZBTB11-AS1, ENSG00000267799, SMIM29-AS1, AL353593.1, ZNF16, CSDC2, EIF4E, PCNX1, SEC11A, ENSG00000277986, HFE, ENSG00000270699, HOXA4, POLR1HASP, DSTN, ENSG00000252139, BBIP1, RGS3, RNASEL, MTMR11,
NIBAN2, SPMIP4, ZNF391, DEPDC5, RPLP2, ENSG00000248925, SMC3, PKP4, PPP1R12C, TMEM45B, RBSN, SFRP2, TBR1, LOC101929408, ENSG00000226028, ARL6IP1, ENSG00000281071, AK2, ITPR3, TXNDC5, EIF2S3B, GALNS, ABCA11P, HTR3E, RHBDF2,
MARCHF7, RASSF3-AS1, MIR4488, AL713866.1, HELLS, CDC42EP3, NHP2, ENSG00000258474, GLTP, TMEM87A, BLOC1S6, EHD4, PTTG1, STRN, RUNX3, SMPDL3A, ZNF561, CDV3, ATAD5, PPP4R4, EEIG2, LINC01979, ENSG00000267036, DPP7, RNA5SP267,
AC087164.1, H2BC20P, TATDN2, GEMIN8, EPHB4, LOC100422399, ZNF324, PRF1, IFT46, AC064834.1, PCNT, EPS8L2, SSPOP, MDH2, FXR2, AL356414.1, ABCC10, LINC02684, TSEN2, ENSG00000277830, MYL5, SULT1A2, AL355834.1, MAPKAP1, CCDC102B,
AQP1, CCDC66, GINS4, PIGA, ALLC, DNAJC1, AL499627.2, BABAM2, ENSG00000260000, C4orf50, TTC24, APH1B, AL137246.2, PPP1R1A, SMARCD2, SEC11C, ACAD8, RCN3, ENSG00000223485, ENSG00000250238, MICAL2, ENSG00000242001, RCL1, ENSG00000280717, KIAA1191P2,
FLNA, ENSG00000271573, ACP1, MDGA2, GABRP, SLC17A5, ADGRG3, EIF2AK4, FUT7, GAD1, ENSG00000274245, AC092279.1, WDR38, ENSG00000215790, STK40, UQCRQ, RPL10L, PRKAB2, CDS1, INIP, ENSG00000203706, C1QTNF12, SGO2, ENSG00000237888, FRMD5,
SKOR1-AS1, ACOT7, ABI2, KIF13B, TNFRSF6B, HEMGN, IQGAP1, PLA2G6, AC027575.2, PSTK, RORA, DPP8, IGKV1-5, GSK3A, IGHV1-46, LOC124900339, CLIP1, ARL5B, VKORC1, CNTNAP1, CLDN19, NEURL2, AC090617.1, NDST1, ENSG00000238275,
AC136475.4, ENSG00000257564, MT-TM, PCDHGC4, CASQ1, RNF4, GMCL2, ENSG00000270614, IGHVII-33-1, SNAP47, SYVN1, CRELD1, H2AC20, LYST, HEY2-AS1, RPP38, BOD1, TRBJ2-7, ENSG00000271538, LOC124900275, AARSD1, ADGRG4, HMGN1P15, ARHGAP26, DDX39B,
ANKRD19P, AFG3L1P, LMTK2, ENSG00000254670, DENND1C, PKNOX2-DT, RBFOX2, TRIM22, GEMIN5, AC087388.1, AC067750.1, MIF4GD-DT, LOC105376314, KCTD14, RPUSD3, ENSG00000181101, SLC5A6, FAM151B-DT, MS4A13, DCDC2C, TPD52, GHRLOS, FGFR1, ENSG00000282682, PRR5-ARHGAP8,
LRMDA, CCN5, PLEKHJ1, RNA5SP71, TBX5, MIR3154, AVIL, TMEM39B, CYCS, ADM2, SYT13, SPOCD1, LOC105375614, STX7, GTPBP3, PAN3, WLS, ENSG00000275871, KAZN, FCSK, LINC01016, KATNAL2, SH3TC2-DT, HDAC1, FERRY3,
MIR4530, MIR200C, DNM2, AC010207.1, NECTIN2, ENSG00000259755, SERPINB11, COPS2, AP002770.1, CD4, ENSG00000230243, NFE4, ALOX12P2, C18orf32, SH2D4A, CCSER1, FAM124A, RGS13, MFSD12, ENSG00000259130, TMEM108, ENSG00000248208, TLK2, RNF187, ACOX2,
TMEM229A, SLC47A2, CTNNBL1, SNORD60, PCDH9, PLAC1, FAM89B, LCA5L, ST7-OT4, NME1-NME2, SCML1, CENPBD1P, ZNF79, ANKRD29, INAFM1, SYN2, RNU6-1055P, ADGRA2, ENSG00000237426, TTLL11-IT1, ATP8B1-AS1, STUB1, WDR46, LINC01353, IRF2BPL,
KHDRBS2, MIR6729, EDN3, C13orf42, MTND1P15, MYO1B-AS1, CARD11, PCDH1, CLBA1, EID1, MIR3142HG, EXOC6, AC114730.2, TTC12-DT, CDK2, AC008875.1, BEND4, LOC100420186, H3P43, NPNT, GMPS, PLA2G15, VANGL1, ZNF419, H4C3,
SNRNP200, NDUFB11, PCLAF, DDB2, ZNF398, HLA-DRB6, ALG13, AC027088.1, ENSG00000224321, MICALL2, MXD1, PDE2A-AS1, LEPROTL1, LINC03146, FAXC, FANCB, ASIC4, RFC4, POLD3, ENSG00000227959, ENSG00000186369, SNHG7, F2, PRDM6, CITED2,
HLA-E, CSE1L-DT, SBF2-AS1, SMARCE1, DEPDC1B, COA1, SLC1A7, ENSG00000231470, EIF3EP2, RNA5SP77, ALDH1A3, ENSG00000279970, REXO1, HDC, CDHR1, MIR345, ARGLU1, CFAP73, SRPK1, NDST2, AC074050.2, CHROMR, MPC1L, LINC02226, ENSG00000235943,
SRSF7, FAM89A, SLC38A4-AS1, CEP89, AC021188.1, CLIC4, LIX1L-AS1, WHRN, CAMK2A, WIF1, LINC00941, ENSG00000266256, GABBR1, TYK2, EHBP1-AS1, RRP1B, GRIP1, GATAD2B, CFAP54, POU2F2, COG7, C10orf95-AS1, CLTC, NIT2, CHCHD6,
LOC105370947, YOD1, RPL19P4, ENSG00000267046, ENO1, TTLL4, MRPS28, AP000233.1, SEC22A, ZNF143-AS1, ABCA17P, PDCD6, GABRE, ENSG00000254442, ENSG00000266155, ENSG00000266527, ERGIC3, MSH2, ARHGEF7, RTL10, KCNS2, LINC01741, UXS1, RNY3, ZFAND2AP2,
NDUFS5P2, SREBF2, HARS2, TLE3, TBC1D32, USP22, NELFA, TRIB3, TRAF1, LOC124901409, RNF31, TSPAN17, DTL, TFDP2, ASIC1, TBC1D22A, AP000355.1, ADCY2, KCNS3, ZGRF1, SIPA1L3, ARL5C, LINC02181, OTUD6B-AS1, MYH9-DT,
HPCAL4, SPCS2, POLR2L, RNU6-83P, PRR23A, USF2, SCAP, ARHGEF33, C1orf35, ELP1, AC066613.1, AIF1, CD8A, ESCO1, H3C4, ANK2, AP001007.2, TRAPPC12, SND1, MIR3680-1, FRS2, MIR34AHG, AL132855.1, ENSG00000230157, FXYD1,
CEBPB, ENSG00000272679, ENSG00000261226, OPTC, ENSG00000215326, LSM11, RCOR1, AC084125.1, FBRSL1, MIR7156, VWA7, ATP5MC1, CRY1, PHACTR2-AS1, C1orf159, AC013726.1, MAPK3, AC087239.1, DDX18, LINC01623, ENSG00000227487, ABHD14A-ACY1, GNG12, AC091153.2, SESN2,
MIR3188, MEIS3, INTS6-AS1, GJC1, SLC4A8, ENSG00000227910, RARRES2P6, ARL4A, TSPYL5, RER1, ENSG00000269495, LRP5, ENSG00000230820, TARS1, RGS18, TMEM263-DT, KRAS, ASPHD1, LINC00964, IL23A, PRSS29P, IL11, ILF3, CRYBB2, RPL14,
GGACT, SIGLEC9, NIN, ENSG00000258325, RAB6D, ETV6, PCED1A, PHYKPL, METAP2, PRAP1, LINC01229, SLC43A3, C11orf96, AC084876.1, MRPL20-AS1, OSGIN1, AP5B1, STXBP5L, AC115102.1, ST8SIA5, GIPC3, WWC1, CCDC148, SYNCRIPP1, TJP3,
MIR6802, RIC3, ENSG00000231668, SLC1A1, CSRNP3, STAG3L3, SERPINH1, APCDD1L-DT, DEUP1, LGR4, C19orf12, TRAF2, ENSG00000243085, CIBAR1-DT, ENSG00000265293, C20orf144, FMN1, RBM24, TIRAP, ZNF670-ZNF695, IFNAR1, NKX2-1, MRPL9, AC017104.1, ENSG00000214815,
CD44-DT, MTND5P11, SHPRH, TWF2, AL137024.1, IFNL4P1, RNA5SP273, ENSG00000238287, AC106795.3, ELOVL1, TMEM185A, APOBEC3B, BGN, MIR200B, AC012358.1, TTF1, ENSG00000203546, R3HDM4, IFNLR1, AC135048.2, ARID3C, TRBJ2-5, H3P42, KRT17P3, CAPG,
GNG5, PTBP2, SLC25A34, MIR4322, JUNB, HS3ST3A1, ENSG00000259725, MRE11, IAH1, AC073896.4, NLGN4X, MBLAC1, ENSG00000214018, KIF20B, AC004854.2, CYSRT1, DOCK7-DT, OSBPL3, NEDD8, KDM1A, ENSG00000226702, ENSG00000148362, DDX25, TMEM109, ENSG00000224333,
ENSG00000283321, C1orf141, CTDP1-DT, RUSC1, HOXD10, ENSG00000278334, ENSG00000270709, LOC100420683, LINC01504, ZCWPW2, TBC1D9, CUEDC2, TTC9B, PLEKHM1, AC107373.2, METTL24, ENSG00000275948, GIN1, RAB39A, YIF1B, POLN, TREML2, PIGM, E2F2, PKN1,
S100A5, SNRPD2, ENAH, SUB1, SNHG21, NSUN6, ELP5, ST7-AS1, GPR6, GALK1, PIGV, SRPK2, CCDC107, TTK, ZNF425, CA13, ENSG00000259609, ISLR, MKNK1, TMEM63B, ENSG00000254100, PCNP, TGIF2, APEX2, PSMC4,
RELB, GTF2IRD1P1, RPS20, TRMT1, CFD, EPIST, MIR181C, PYY, ENSG00000232380, CNNM3, DIAPH1, TLK1, CASP3, SLC27A2, AL133255.1, ZNF792, ARAP2, MIR142HG, ENSG00000269516, SRSF1, KLRK1, LOC124904701, ENSG00000267905, ARHGAP31, ENSG00000260498,
HMGXB3, SCRT1, PDE9A, MIR4690, COMTD1, BECN1, ANKMY2, ENSG00000279495, C1GALT1C1, GALC, CPNE7, OSBPL10, AGBL1, NPTX1, ENSG00000226158, FAM76A, ZNF800, RNF38, UFSP1, MIR6832, ADAD2, DHX35, MEF2D, RPP25L, CPAMD8,
IMMP1L, GLA, LINC01884, CEP135, ENSG00000230526, ENSG00000215512, MT-TT, CSTL1, POLD2, ANKRD26, ENSG00000271991, CFAP58, CFAP119, TAGLN, SCARNA17, HSD3B7, RBPMS-AS1, COA8, SUGT1P4-STRA6LP-CCDC180, SNX30, NT5C1B, AC104662.2, CALY, RPS2P48, IL18R1,
EIF3H, SPECC1-DT, STARD9, ENSG00000257360, VPS36, STIM2-AS1, SYDE1, IDH3B, COL12A1, COXFA4L3, IRF3, WNK2, SLC38A9, EIF4EBP2, TMEM18, LINC00485, ZWILCH, ENSG00000224963, RAB36, ARL5A, AC001226.1, ENSG00000246448, FGFRL1, ENSG00000250850, RIC8A,
SLC18A3, GLI4, SUPT3H, GID8, AC024909.1, PFDN1, ZNRF3, LAT2, MTOR, RPS14, RNF220, TIPE2, CDC37, LIN7B, KRT33A, MIR5197, SNX6, RFK, USP31, PLA2G1B, INTS4, GMEB1, LOC101927687, STAC2, ENSG00000259144,
ENSG00000251322, AC012508.2, PRNT, LAMC2, RSU1, ENSG00000279176, ENSG00000251333, ENSG00000256646, CCKBR, SNN, AC233702.5, NARS2, TACC1, SNORD58A, TUBA4A, ENSG00000140650, SFR1, CDKL5, CFAP53, ENSG00000258656, TRIP6, STAC, RNF216P1, LOC122526780, MIB1,
SARS2, MIS18A-AS1, AC091729.2, MIR4300HG, TMPOP2, PHF11, ZNF559-ZNF177, CATSPERT, KCNK5, AL109811.4, GRWD1, MROH5, C8orf82, SGMS2, SOCS4, KCND2, FKBP11, C8G, TSFM, CRYGN, PIGB, TAF13, ISCU, PATL1-DT, RBM7,
TEAD4, VCL, ADIPOR2, DRC11, SNORA2B, NKAPD1, MRPL33, AK7, RPL31P2, APIP, AC005229.4, ADAMTS14, NOXA1, ENSG00000282502, NRIP1, ENSG00000182814, MTHFD2, NCOA2, ENSG00000253866, CHPF2, ANKHD1-EIF4EBP3, SLC25A2, ENSG00000224220, PROSER3, PGAP2,
EMSY, DYRK4, ZC2HC1A, DPH6-DT, FHDC1, RN7SL68P, DENND2B, AL139246.4, MPZ, CNPY2, SLC6A4, CFAP97D1, ENSG00000273444, FLT1, LOC105374901, SEPTIN5, MCM6, SPRY1, ENSG00000256566, BTBD2, ZNF767P, RNFT1, KIR2DP1, ZFP36L2, ENSG00000266824,
ENSG00000233613, RAB2A, ZFR2, C10orf53, P2RX5-TAX1BP3, HMGB3P4, ZSWIM3, RNU6ATAC, UBE2Q2, LOC124900372, GNAI3, ENSG00000262879, ENSG00000233937, ENSG00000225978, PSMD9, GTF2E2, CIITA, ANXA2R, RNU4-82P, OSTM1, BAK1, ADM, AC011509.1, ENSG00000282827, MIR23A,
LAMTOR1, TSN, GLRB, ENSG00000220666, NDUFS4, BMAL1, CYP26C1, TARS2, YARS2, TMEM61, ENSG00000257953, BORCS7, KRT18P42, EIF3G, USP27X, CMKLR1, RAB8A, TRIM15, MIR1976, ENSG00000232057, MGAT5B, AC004801.5, ANK1, ENSG00000240373, AC110769.1,
BMERB1, LOC105375556, AC119427.1, CHMP5, PLCH1, TPRN, RN7SKP292, VAT1, ST13P4, KMT2C, UNC93B6, AC100797.1, ENSG00000232121, ENSG00000268595, ENSG00000247844, KNCN, EIF6, ABHD17A, TMEM88, TDP1, MIR1258, ENSG00000229947, ENSG00000257252, CLN5, LOC100419977,
ARPC1B, ENSG00000278104, ENSG00000245662, MYO3A, AC018557.2, TMEM107, PIK3R2, ATF6, RALGPS1, ZYG11A, USP36, ENSG00000238045, TUBB4B, USP45, IPO9-AS1, TERLR1, BCL2L13, LRRC32-AS1, SUMO2, MTBP, CENPF, TIAM1-AS1, ATP2B1, ALG1L9P, BMP1,
DVL2, SLC25A17, SAPCD2P2, AQP5, ATXN7L1, AC010735.2, RPL32P24, ENSG00000224372, TJP2, UBLCP1, ENSG00000242797, RAX, HLX, ATP5MJ, AL392046.1, ENSG00000253100, ABHD8, MAP3K9-DT, PTPRJ, ENSG00000262445, RPH3A, ENSG00000257199, ENSG00000256500, ZHX1, MIR4259,
SLC35H1, CPLANE2, KLF2, C17orf58, PARL, FKBP3, LINC00028, ENSG00000234761, CHST10, DLGAP1-AS6, RGL1, AL732314.6, NIBAN3, ACYP1, RHOT1P1, PSG11, AGO1, MTRF1LP1, COL6A2, ENSG00000267140, CCNB3, EHD1, TMX2, SCAF8, MIR1250,
MRPL14, SMAD5, TMEM39A, SUCLA2-AS1, KIF5C, PRR16, ENSG00000264772, PDLIM7, LOC105371789, TMEM98, ARHGEF4, FAM199X, MIR208A, PATJ, SNORD20, ENSG00000259738, EMILIN1, ENSG00000246877, SNAP91, ENSG00000271880, GRTP1-AS1, FIBIN, ENSG00000240006, RNF175, MLX,
MBOAT7, HOXD1, TPT1, PRMT5, ZNF436, TRGJP1, RPL26L1, ENSG00000254728, NECTIN4, ATP6AP1, TRAC, ENSG00000223635, AF067845.4, THAP5, AC025754.1, LINC00640, PPP3R1, RNU6-1309P, ASZ1, CAMK2N2, SPRYD7, SEPTIN4, RWDD1, NDUFB2-AS1, BX255925.1,
SSTR4, CPEB4, ABCB8, LGALSL, EGR4, PDE4DIP, STX5-DT, PFDN4P1, GNB2, HP1BP3, ENSG00000274760, EVI2B, AL117379.1, AVP, CAMK2D, ENSG00000227203, ADSS2, IER3, LOC100996437, CFAP45, SEPHS1, PRNP, MIR574, ENSG00000269307, NUP107,
NEBL, RPS2P21, ZNF559, SLC29A3, CES3, MYLK, AC007405.2, KRTAP10-6, FZD2, IGFBP6, SLC25A22, SMG1, RNU6-409P, ETFB, ENSG00000258300, CCL22, LOC124903031, WIPF2, F2RL3, AC078776.1, TPBGL, AEBP1, ASIC2, ZDHHC22, AC083843.2,
ARMC5, BCRP3, ENSG00000232273, AC104129.1, ZNF782, HBM, LMAN2L, LOC124900370, CALB1, HADHB, NIBAN1, IFFO2, ENSG00000253563, MRFAP1L2, ENSG00000273129, ZSCAN32, STYK1, ADAMTS3, ADPRH, HMGA2-AS1, FRAT1, ENSG00000255966, RNPS1, LRRC42, ZNF317,
CYP4B1, FAT3, ENSG00000259341, RTN4RL1, AKR1B1, PGLS, ENSG00000233797, MYBPH, AC145285.3, AL353803.2, BLNK, LSM14B, AP003119.1, GLE1, WWC2-AS2, TBX1, NRG2, DNAJC16, TRAPPC13, KCTD10P1, ADGRB3, AL133551.1, ENSG00000274915, ENSG00000253570, GABRB3,
MIR4642, UBE2C, CALM1, SLC1A3-AS1, SLC9A3, MRPL1, LINC01446, KHNYN, LOC105370941, AC003986.1, ENSG00000231294, KCTD8, METAP1D, AL022313.4, AMMECR1L, IL7, IMMP2L, ARFGAP3, AL157813.1, SPRN, ADAT2, ARFGAP2, ENSG00000279672, MAP1LC3B2, ENSG00000226085,
MIR4664, PKIB, TIMM10, RNU6-1276P, BEGAIN, PEAK1, GNPNAT1, CDC37L1-DT, CLHC1, MYO1A, ZNF136, AC093503.2, OTULIN-DT, SKI, IQSEC3, CETN3-AS1, CLN3, ENSG00000282199, ARHGEF17, ENSG00000226819, RN7SL288P, ATF6-DT, FFAR4, GXYLT1P5, S1PR4,
MED27, VPS33B, TRPC4, CKAP2L, CDC27, ZNF123P, ENSG00000254791, LINC01018, CDC73, WAC, KIFC3, NUP88, ENSG00000248503, HNRNPL, GRSF1, COG4, GJD4-AS1, MAFTRR, ZFX, ZNF880, ENSG00000278982, ZNF654, ZNF696, ELL2, ZNF620,
SCN10A, WIPI1, UNC13B, HPS6, AC008825.1, SELENBP1, FRAT2, TTC29, SEPTIN2, ENSG00000233723, TMEM14B-DT, USP34, ZNF697, RNU6-797P, NOVA2, HSPE1-MOB4, ENSG00000234962, CALHM3, MME, CTAGE7P, CGRRF1, ZNF551, ENSG00000267287, FAM86JP, PPTC7,
COG8, RBBP4, ENSG00000256128, TREM2, C10orf90, ZNF773, DPH5, ENSG00000267265, HSPB7, RYR3, LOC105376944, RNLS, RAP2C, NPC2, ZNF426, AL590867.1, LRRC14, ST20, USO1, AC087752.3, YIPF6, SORD, PRRC1, DERL2, ENSG00000233203,
NELFB, B3GNT2, RPS2P1, ADIPOR1, MFAP3, GP9, LOC100130268, LOC284788, HERC3, ENSG00000280675, ADH5, FZD4, ENSG00000280167, AC138123.1, ENSG00000251583, ANKRD24, KCNIP1, AC093424.1, SLC15A3, MATR3, DLC1, KIT, TSPAN10, DPY19L2, LINGO1,
TTLL11, ENSG00000228305, ENSG00000259827, CGN, LOC100420066, C21orf91-OT1, SOCS5P5, NUMA1-AS1, PTX4, ENSG00000116957, ENSG00000258290, RFXAP, HNRNPAB, N4BP2L2, ANAPC10, CUL9, AMPD3, SLC16A1, GRM3, SYNE3-AS1, QARS1, PDLIM1, GOT2, DCXR-DT, OR6J1,
ENSG00000256640, C2orf15, CCNG2, MC5R, ENSG00000267737, ENSG00000249540, LOC124902108, ENSG00000274481, RASGEF1C, RNU6-1238P, AL356441.1, MINDY1, AMN1, AC022915.3, LINC02212, ACSM3, DPAGT1, TAF1A-AS1, EIF4A2, DNAAF4, SLC12A5-AS1, TDRD6-AS1, DNAAF6, MRNIP-DT, EFNA4-EFNA3,
CEP85, MMUT, ZBED8L, ZNF37BP, ZNF396, RRAD, HLA-DPB2, GANC, AC018755.1, MIR4635, INSYN2A, ECD, AL049833.2, PCGF2, H2AC10P, ANKIB1, ZNF584, AL450992.1, AIMP2, ENSG00000224637, POLR1C, BLTP3A, ENSG00000254333, NFU1, TET1,
KIZ, SLC25A32, RNA5SP40, SV2A, ZNF823, HMBS, ALDH1A3-AS1, AL596087.3, EPO, MIGA1, ENSG00000125514, AC079178.1, MSL1, RPS2P32, AC093904.4, AL355472.3, PAX9, ZCCHC8, PDCD7, ENSG00000259115, FBXO21, PARGP1, AC125421.1, SPATA32, MNT,
ANKRD45, HNF4G, ENSG00000248993, DEGS2, SYNJ1, AGPAT1, AC006511.4, MED7, ADGB-DT, GSPT1, CERK, ENSG00000223669, ENSG00000280171, AC010654.1, PRRG1, ZNF354C, FRA10AC1, RWDD4, DDHD1-DT, FRZB, LNCATV, C19orf73, ENSG00000242411, COLGALT2, AP3S2,
ANKLE2, FZD1, PSMA2, DMPK, TMEM47, GPR84, ENSG00000224093, GGT1, AC017100.1, AC016526.4, ENSG00000269110, ENSG00000255606, FOSL1, RPL36AP14, ZNF22, SLC39A8, PTPN7, PDGFB, MAP1LC3B, FBXO17, ZNF701, C1orf52, SH3D19, HOXB6, ENSG00000278144,
PLD5, NPHP4, PLEKHG3, LOC105374796, PRSS22, LOC105371279, SZT2, ENSG00000283138, ENSG00000280277, LDAF1, ARV1, LOC105371240, CLASP2, BAMBI, C1QTNF9B, SLC9A1, NPY1R, ENOX1, METTL5, IGHD5-12, AC099343.2, CFAP52, KRT18P65, SH3BP5L, DHX9,
LINC01524, CCZ1P1, S100P, PRPF19, AIG1, LINC01585, GPRC5B, IPMK, HEPH, ENSG00000259531, ENSG00000213076, RPL23AP5, ENSG00000227838, TUBB7P, TNFSF12, ENSG00000275942, ENSG00000250347, ENSG00000280890, TBC1D9-AS1, CCR5, PKIG, AMIGO1, RBM6, ERCC6, TFIP11-DT,
ENSG00000242387, NEIL2, MIR6814, AVPR1B, FOXL1, SH3BP1, CYP2J2, JAKMIP1, ITFG2-AS1, VCPIP1, ZBTB43, AC091544.4, ENSG00000234709, CD74, PADI6, POLR1F, RSPH1-DT, OGFR, RN7SL726P, CHCHD7, TUFMP1, KNSTRN, DCAF11, SMARCA4, ENSG00000230204,
MIR663B, RN7SKP220, SUCLA2, LOC375196, LINC03048, KCTD5, ENSG00000279859, AP000936.1, EPHB3, STARD8, OTUD1, ENSG00000236333, SP2, AP001972.4, ATP13A4, ADAM2, STIP1, SIRPB2, ENSG00000214796, JMJD8, CALHM6, NDRG3, ARHGAP40, ENSG00000228755, OSBPL5,
FAM241B, RPA3, STAT3, PACC1, ENSG00000268105, EMB, MT-CYB, ZNF93, ORAI3, EXOSC9, CD80, MIR4727, ACP3, ENSG00000267101, UCP2, TRIM34, SEC61A1, DDN-AS1, ENSG00000231167, ENSG00000237004, TIFAB, SLC39A6, IFNWP19, PLK4, ENSG00000263126,
B3GNT3, COA7, NMT1, CDKL1, AL357673.2, KRT18P32, ENSG00000228917, LRAT, MIR6813, HINT3, ENSG00000186448, ST14, LINC00165, AC005726.1, CTNNA1-AS1, NAMPTP1, TSNAX, TMEFF1, RAP1B, TPSP2, MEIOC, FAM107B, ASPDH, PCDHGA8, LSM14A,
METTL21A, MIR3165, HLA-DPB1, AC026770.1, CRACDL, CSNK2B, LOC100419700, MAP7D2, LOC102546299, SIRT5, ENSG00000234352, SPATA6, LINC02193, LOC124902453, ENSG00000213645, DR1, MIR4706, ENSG00000275630, CIAPIN1, SCN4A, DRAM1, CD79A, C21orf58, MSANTD1, AIMP1,
POMT1, CLEC16A, LINC01903, AL136368.1, ENSG00000279609, UBA3, HEBP1, FOXR1, SPRY2, AREL1, CAPRIN2, MRS2, ENSG00000269921, MIR656, KBTBD12, ENSG00000259347, CTRB2, CCDC120, LGR6, CRADD, OSBPL6, SLC2A6, SYNPO2L-AS1, DNPEP, RNU7-20P,
SLC6A8, TMEM26, RNU6-1095P, GRIN2A, COPZ1, MIR3155A, RASGRP2, ATOSB, NBPF26, HMGCL, CDK1, SFTPD, MCAT, NDUFB5, RUSC2, KY, PRDM10, LY75-CD302, SLC22A31, ALKAL2, KRT8P12, SLIT2, AL136309.4, SNORD12C, TMEM50A,
AL136985.2, SLC2A5, ENSG00000237704, RAB3B, RAB34, ITPR1, ENSG00000270427, ECHS1, SMG7-AS1, NR2E1, ENSG00000271365, ENSG00000213232, ENSG00000269118, CXADR, NECAB3, ENSG00000229473, NUP42, ENSG00000249898, PIGZ, GMPPB, POTEH, AC074183.1, TMEM209, LSR, SLC9A7,
DRAP1, ATP6V1E2, USP14, ZNF248, AC021134.1, ELAVL1, PNPLA2, IL17RD, IKZF5, LINC01410, FAR2P3, RAET1K, ABHD17C, ABCB4, ENSG00000273184, SHCBP1, DDI2, BACE2, TOR3A, C1orf167, AL132655.3, SLC26A8, ENSG00000242737, CDH15, HECW2,
FSD1, PAPLN, CFAP69, ZNF562, SNX33, RNF24, JOSD1, MIGA2, PARP8, ENSG00000166272, LRP8, ZNF462, DNAAF9, COPS7B, SLC2A11, RNA5SP530, ENSG00000283221, WNT5A-AS1, RMRP, DERL3, ACVR1, SNRNP27, ATP7B, ENSG00000281741, LRRC8C-DT,
CHKB-DT, UNC5B, OR2I1, PAM16, TBC1D23, NT5C2, ENSG00000258967, WNT6, ENSG00000259316, ATP1A4, GRHL1, CSKMT, PRKAR1B-AS2, CHSY3, ENSG00000175741, ENSG00000226330, HSPB6, AC009955.3, TNXB, MRPL30, THNSL1, C6orf89, CXXC5-AS1, PPFIBP1, MROH7,
ENSG00000260908, DBI, ENSG00000275312, MRPL58, ENSG00000279641, SPACA9, ENSG00000274086, DYSF, MAP3K12, CAMTA2, ENSG00000234713, HSPA2, ENSG00000228477, SYAP1, ADAM22, CDK14, ENSG00000217314, MALRD1-AS1, SLC44A3-AS1, GPRIN2, LINC00606, NT5DC1, ALG1, MIR4744, AC067852.3,
LOC105371083, VPS51P4, BSCL2, ENSG00000249319, RPS29P23, NBAS, RPL7AP77, JAM3, NFE2, DENND1B, EGFLAM, GRHL2-DT, TRPV2, NLGN3, PWP2, LAMTOR4, KRT87P, NCEH1, HTR4, UBE2I, MRGPRG-AS1, SNORD17, CHID1, TARBP1, CCR7,
MAST1, IGHJ1P, ZNF660, CCDC142, ENSG00000258051, TSPYL4, INHBA, EXOC7, GALNT1, ENSG00000111780, MLYCD, NOVA1, CDK3, PSD2-AS1, FCRLB, MPPED2, RNU6-1105P, RABL3, ENSG00000281501, ZNF554, BICDL1, POGLUT3, LOC105370787, LINC00908, PCCA,
LY9, ENSG00000250343, AC021242.3, NCBP3, IGLV3-9, CCDC194, ENSG00000283256, ENSG00000257489, MRGPRF-AS1, NDUFS8, EHF, ASH1L-AS1, MIR9-3HG, LINC00243, SH3RF1, CLEC1A, AC093152.1, RRAS2, ENSG00000277502, MIR3183, IFNGR1, PPEF2, NUDT18, LMTK1, ENSG00000226564,
MALL, CEROX1, ENSG00000248275, ADO, MPHOSPH6, ENSG00000215802, MSLNL, SNX3, GRIP2, CEP170, MCOLN3, AC079790.1, PLPPR3, ENSG00000249085, PIGL, CDC26, ENSG00000267895, TKTL2, ZMAT4, PARP1, GALNT10, TIFAB-AS1, ENSG00000240216, THBS4, RHEBL1,
TSKU, MDH1, LNPK, BRIP1, TP53I3, KRT86, INF2, R3HDM2, TMED7-TICAM2, MYL3, ENSG00000272145, TUBB8P4, NFIA, NUBPL, DRAM2, SUGCT, ERLIN2, CDC42BPG, TIPE1, PARP11, SKIC8, PPP1CA, ENSG00000229167, NEIL3, RNA5SP358,
BMP2K-DT, POLA2, ENSG00000228158, ENSG00000244490, ENSG00000214904, PLEKHB2, PIK3CA, ENSG00000281620, SGIP1, THOC3, JRKL, ENSG00000270775, VGF, GSK3B-DT, PTPN12, CCT5, MICU3, C14orf119, IGFBP1, ZNF772, TMEM116, SNORA68B, ENSG00000283197, RBM8A, SUN2,
ZDHHC4, RXYLT1, ENSG00000259557, PEDS1-UBE2V1, MYO7A, GGA1, NKX6-2, GPR139, VPS29, GNB4, CCDC13, ZNF33B, LDHC, ENSG00000262903, STK24, ENSG00000177822, ENSG00000260101, GIHCG, SPIN4, NCAM1-AS2, CCNYL1, CARD8-AS1, SACS, ENSG00000237517, HSPE1,
UBE2D4, RAB4A-AS1, ENSG00000233387, ENSG00000241990, CDC14A, CORO1B, DYNC1I2, OR55B1P, GALNT15, UBE2J1, MT1A, JAKMIP1-DT, TBL3, AC007950.2, GNAI2, CBFB, SLC7A2, MINCR, DYNC1H1, LINC01502, WTAPP1, LONRF1, CTAGE14P, AC103855.3, TXLNB,
ZFP69B, MIR609, ENSG00000159247, PFKFB4, ENSG00000277755, KCNQ2, ENSG00000279283, ENSG00000214867, CLP1, SPHK2, FAM9A, NONO, LYZL6, ALAD, PIP5K1A, TOP3B, ZNF582, KLHDC4, NUDT16-DT, KRR1, GPR153, HAND1, ZBTB35, HOXB8, CRYBA2,
ZNF253, CAMSAP2, TMEM132C, CBLC, CYP2AB1P, GUSBP5, ANAPC16, ENSG00000262583, NKD1, ENSG00000239899, PRKY, ZNF410, ENSG00000254286, PGPEP1, PPP3CA, CLDN9, USE1, ENSG00000263829, RNF7, METTL14, MYLK3, MIR3686, AC243773.1, ENSG00000273340, MIR34B,
LRP1-AS, TCTA, SAMHD1, LYRM7, GK5, ENSG00000265799, ID3, ENSG00000240063, ENSG00000242062, SRGAP3, RUNDC3A, NAAA, AC114956.3, SYNPO2L, MYBPHL, GPBAR1, PARD6B, LINC00473, ENSG00000278708, ABCA4, ENSG00000258425, C2CD3, AL157904.1, LYVE1, ENSG00000272282,
TMEM127, LYPD2, OSBP2, AP003680.1, CREB3L3, ENSG00000283251, ENSG00000219681, TRAF5, CHKB, ZKSCAN7, FGF12, ANP32A, LINC02846, CSDE1, ENSG00000273812, AP2A2, LILRA5, SMAP2, ENSG00000226386, HDHD3, ZKSCAN2, AL121820.2, WDFY3-AS2, GRM2, AC136475.5,
AL139099.4, SLC22A20P, VRTN, ATP2A2, GALNT7-DT, CCL3, ENSG00000219891, RPL39, ENSG00000251405, MSL3P1, ENSG00000256763, DAB2, ZNF699, TRDMT1, CAPN2, VPS53, ENSG00000275645, ENSG00000206417, NUP205, GDPD1, IFI35, WDR81, BFSP2, ENSG00000228835, ENSG00000268744,
TOMM34, SLC39A3, GARNL3, IRAG2, RPS25, ENSG00000280122, SUGT1P4-STRA6LP, GUCY1B1, NEUROG3, ENSG00000274922, PIGP, AC009511.2, NHSL3, TNFSF4, IGF2BP3, ENSG00000228327, E2F1, SLC25A26, SLC22A5, KLHL27, ATRNL1, ENSG00000227538, ENSG00000215154, WT1, SLC24A3,
ENSG00000280295, RBM47, ARIH2, VPS13B-DT, MAPK9, DAND5, KIAA1586, ENSG00000279199, AL161668.1, AMOTL1, B4GALNT1, ENSG00000264575, PDE6G, ENSG00000269148, LOC100420930, ENSG00000266120, ELL3, LINC01011, PPP2R5B, ZNF429, SAMD3, SAP30L, TTC39B, RHOC, ENSG00000227072,
AC007223.1, MIER3, RNU5F-2P, SLC35E4, ENSG00000251108, EXOC2, Z99716.1, CPED1, AC138512.1, RBM17, RNF139-DT, AL512604.3, PHC1, TPCN2, CDH18, LZTS1, SLC27A3, ZFYVE19, MALT1, TSTD1, ALS2CL, ENSG00000256742, AC011676.1, DNAAF10, ARAP2-AS1,
COMMD7, AC007663.3, CNN3, AL121761.1, ARHGAP39, ENSG00000270993, ENSG00000280242, BX072579.1, ZNF384, ENSG00000267533, METTL2B, NFKBIA, EMC9, LRRC4B, PLEKHA2, RPSA, TKFC, ZNF143, MIR491, TSPAN18, PTPRVP, DCBLD1, AOC1, REPIN1, ULBP1,
RPL10AP13, NAA20, ENSG00000281010, PRORSD1P, TMEM255B, ZNF724, AMZ1, ENSG00000230142, CD96, CRABP1, NUTM1, AC079447.1, HCP5, CD163, COIL, RNU6-1231P, SIGLEC10, ENSG00000276805, LHFPL3, ENSG00000275550, PPP1R11, TTYH1, TRIM4, L2HGDH, NEK2-DT,
POPDC1-AS1, ESRRG, MELK, MYCL, MRPL15, MYSM1, NUDT9, DCAF5, IGHM, TMEM200B, INTS11, H4C4, ENSG00000170409, AC008736.2, PAK3, TTYH3, ENSG00000213530, ZPBP, AFAP1, DNAJC28, PRPSAP2, CCND1, NAA30, CFLAR-AS1, MGST3,
EIF2A, ENSG00000171570, SLC9B1, LYPD6, PLXDC2, BBX, HNRNPUL2, TTC23-AS1, PGM2L1, CMYA5, IFT70B, TMEM205, ENSG00000236165, SYT6, MTCL2, AC099313.1, FBXL20, INSL3, H3P15, AFDN, PCSK5, GJA3, HAND2-AS1, MIR1537, COX8C,
ENSG00000281641, ENSG00000279066, C9orf163, KDM6A, GDF9, SFRP5, AL160313.1, AAMDC, LOC100288637, TRGJP2, ENSG00000279821, AC007405.3, CHLSN, EIF3J, ENSG00000247735, KCNA4, LINC00682, KLHL29, ATG4D, ENSG00000280168, VPS37C, ENSG00000214145, LINC00484, RNF113A, HACD2,
ZDHHC18, C9orf47, SPHKAP, LINC02777, ENSG00000283277, PRRT1B, ENSG00000279742, AC092807.3, TRBV7-4, MAP2K6, KREMEN1, OLIG2, ENSG00000235581, ENSG00000261595, MIS12, HAGLR, PERM1, RHBDD2, TF, AGA, VDAC2, ENSG00000249779, ENSG00000238132, AC005013.1, RFX2-AS1,
SNX7, NFATC2, BCL11B, ITGAL, PTH1R, AC013731.1, ABLIM1, DYNLL1, MEI1, INTS7, ZNF181, TOR1AIP1, AC134043.2, ADAMTS9-AS1, ETHE1, ENSG00000234509, JTB, RMND5B, RPL10AP2, RILPL1, SSR4P1, KRT18P55, ENSG00000261147, OSER1, DDX19A-DT,
LOC105373418, ENSG00000273654, PCGF5, SUMO2P19, LINC00885, COX6CP7, SAMD11, USP27X-DT, RPUSD2, Z98884.1, PROX1, H2BC15, AFF2, CDC50B, AC079834.2, DPY19L3-DT, MIR34C, ENSG00000248780, MIR8083, AGO3, ZDHHC1P1, OCIAD1, EMC6, CDH5, KLHL35,
GLIPR1, TTPAL, PRXL2C, SPATA13, AC135371.1, ARL10, CYLD, EVPL, CCNG1, CDAN1, GPR85, WDR73, LINC02363, ESR2, ARIH1, DYM-AS1, AC108134.3, LINC02731, MSANTD4, PSKH1, ENSG00000272894, NLK, CCDC28B, SLC35D4, FAM204A,
ENSG00000259349, PTP4A2, DAXX, TFF3, SHOC2, RANGRF, NUF2, ENSG00000235120, ENSG00000246250, TPST2, RPL31P57, ENSG00000250061, JAKMIP3, SEC24B, CFAP418-AS1, MIR6075, SNORD101, ENSG00000272410, MTO1, SAFB2, CELF6, PRDM16-DT, RNVU1-28, POLRMTP2, NDUFS5,
SLU7, FASTKD4, LINC02026, RHOG, ZNF568, RMP64, PURA, RNU6-130P, BGLAP, NEFL, SLC9C1, GSDMA, ABCD2, ZSCAN16-AS1, GUF1, GRM1, OLA1P2, MYCBP2-AS1, TRCR1, CADM2, CTBS, C1QL2, PPID, SH3GLB2, NOM1,
LOC102723971, MIR4457, TUBGCP4, ENSG00000254733, DNAAF1, TONSL, CEBPZ, STRBP, ENSG00000244239, ENTPD6, LINC02985, EXOSC3, AC021491.1, RPL22L1, AC104532.2, AC145285.6, LYNX1, ZNF652-AS1, DTD2, ENSG00000280132, AMDHD1, MELTF, AC025811.1, LINC02361, AC010336.1
